Disease: prune belly syndrome
Species: Homo sapiens
Database: Alliance of Genome Resources disease annotations
Description: A syndrome that is characterized by megacystis with disorganized detrusor muscle, cryptorchidism, and thin abdominal musculature with overlying lax skin and that has material basis in homozygous mutation in the CHRM3 gene on chromosome 1q43.
Identifier: DOID:0060889
Synonyms: abdominal muscle deficiency syndrome; absence of abdominal muscles with urinary tract abnormality and cryptorchidism; congenital absence of the abdominal muscles; Eagle-Barrett syndrome; EGBRS; Obrinsky syndrome
Parent terms: is a autosomal recessive disease; is a syndrome; is a Multiple Abnormalities
Evidence codes: IAGP association of genotype and phenotype

Associated genes (1):
- CHRM3 (cholinergic receptor muscarinic 3): implicated, IAGP
